Gene set: DNA double-strand break processing
Species: Homo sapiens
Database: Harmonizome dataset GO Biological Process Annotations 2025
Description: The 5' to 3' exonucleolytic resection of the DNA at the site of the break to form a 3' single-strand DNA overhang. (Gene Ontology, GO_0000729)
Link: http://amigo.geneontology.org/amigo/term/GO:0000729
Set type: biological process
Association: gene-biological process associations from curated gene annotations
Measurement: association by literature curation

Genes (17):
- ARTN (artemin)
- ATM (ATM serine/threonine kinase)
- BLM (BLM RecQ like helicase)
- DNA2 (DNA replication helicase/nuclease 2)
- EXD2 (exonuclease 3'-5' domain containing 2)
- HELQ (helicase, POLQ like)
- MRE11 (MRE11 double strand break repair nuclease)
- RAD50 (RAD50 double strand break repair protein)
- RAD52 (RAD52 DNA repair protein)
- RBBP8 (RB binding protein 8, endonuclease)
- RNF138 (ring finger protein 138)
- SETMAR (SET and mariner transposase domain methyltransferase)
- SLX1A (structure-specific endonuclease subunit SLX1A)
- SLX4 (SLX4 structure-specific endonuclease subunit)
- SMARCAD1 (SNF2 related chromatin remodeling ATPase with DExD box 1)
- UBE2N (ubiquitin conjugating enzyme E2 N)
- UBE2V2 (ubiquitin conjugating enzyme E2 V2)
